Transcription factor: ZNF134 (zinc finger protein 134)
Species: Homo sapiens
Database: ChEA3 tissue library, retina
Content: genes co-expressed with the factor in samples of this tissue

Co-expressed genes (300):
ZNF776 ZNF211 ZNF304 ZNF671 ZNF606 ZIK1 ZNF763 DLG3 ZNF627 GPRASP3 ZNF302 TTC3 CASC3 ZNF160 SS18L1 ZNF737 ZNF841 CECR2 VEZF1 SPIN3 RP5-981L23.2 ZNF253 ZNF551 ZNF582 CBFA2T2
PAK5 ZNF610 KIZ YPEL1 ZNF417 ZNF550 ZNF337 RTL5 ZNF227 RAB39B ZNF614 ZNF491 ZNF615 ZNF175 ZNF586 VN1R108P TCEAL7 ZNF181 ZNF420 ZNF260 ZNF404 SUGP2 GPRASP2 ZNF616 ZNF329
SON HTATSF1 ZNF711 HSDL1 SEZ6L MTMR3 PAFAH1B1 PJA1 DNAAF9 CRKL RFPL3S ZNF350 C21orf91 ARK2C ZNF180 HMGN1 TMEM121B ZMAT1 MYT1 PCDH19 ZNF154 EPX INSM1 FAM219B AMZ2P1
ZNF781 OFD1 ARMCX1 ZFP30 ZIC3 HDHD2 BEX4 RAB28P5 DCAF7 MAGOH2P ADNP RBMX ZNF461 NINL DPY19L3 PAK3 NEXMIF WSB1 LRRC37B ZNF577 ZNF507 AC074141.3 MMD RBM39 KDM6A
PAXBP1 TRAPPC13P1 TARS3 RP4-669P10.19 CTD-3018O17.5 GPR173 ZNF136 DDX17 ULK2 ZNF418 RSPH14 ZFP90 ELMO2 H1-0 ZNF45 INTS6L PCYT1B MSL1 SEPTIN6 ANP32A OLIG2 IQCN ZNF112 ZNF415 TMEM35A
CDH20 ZNF254 CDK5R1 ZNF222 PIP4K2B MSI2 SEPTIN3 NUDT11 NOVA2 PRPSAP2 ZCCHC18 EWSR1 ZNF528 BCOR RND2 ZNF24 DYRK1A BRWD3 GRK3 TCP10L3 ZKSCAN2 CEP95 ZNF146 VSTM2B NALF2
PLP1 GSE1 GTF2IP4 ZNF607 RNF38 SMIM17 CBFA2T3 ADARB1 ZFP1 ZNF649 NCOA5 MTMR4 PAIP2 ZNF334 PHC1 LGI4 AC006116.22 ZNF75D DACH2 LSM14A KCTD15 RABEP1 RHOT1 MARF1 HMG20A
ZNF558 ZNF521 ZNF536 ZCCHC12 PATZ1 CARD8 MBTD1 FAM217B POLI IFT27 ARMCX5 CERK GOLGA6L9 RALGPS1 TEX14BP ZNF772 ZNF83 ZNF821 DNMT3B PCMTD2 ZFP3 SNN CTPS2 NREP RHBDL3
NLGN4X SHD ZNF532 ARMCX4 HDAC6 MAGEE2 POLR3F PABPC5 LTN1 ZC4H2 PIAS1 COPG2 ZDHHC8BP ZNF135 SHISA7 PDE9A NCAN MORF4L1 FMR1 COIL NRIP1 ZNF30 RNMT SRSF6 PGRMC1
HPS4 RBBP6 CH17-258A22.4 EIF3L ATXN7L3B ZNF397 SKA2 CHRNB4 ATP9A ZNF266 CSRNP2 RP11-266L9.6 SRRD KDM3A SCML2P2 VBP1 CCNI PTPRA SETBP1 SLC25A14 SRSF5 SMARCE1 ATOSA XKR7 YTHDC1
GABPA LUC7L3 ZNF512 EIF1B CTCF CYP2D6 CFDP1 ZSWIM3 ZNF565 ZNF709 CNTNAP4 CTNND2 RAB2B TMEM170A PEG3 ZNF132 CD200 LRCH2 ZNF559 TRO PHF21B SOCS7 MORC3 LRRC37BP1 ZNF182
DDX5 CD24 NHS RABL2A ABAT DNALI1 PHF10 TMX4 ZSCAN29 ERVK3-1 SLC7A3 CELF5 LAMTOR3 VN1R1 ST13 ZNF443 RRAGB CELF6 MIS12 PARP6 DAAM1 ATRX RP11-255H23.2 MAGEE1 TSPYL4
